Disease: Diamond-Blackfan anemia 9
Species: Homo sapiens
Database: GenCC gene-disease validity submissions
Identifier: MONDO:0013216

Genes (1):
- RPS10 (ribosomal protein S10): strong (autosomal dominant, Ambry Genetics); strong (autosomal dominant, Labcorp Genetics (formerly Invitae)) PMID:20116044 PMID:23718193; strong (autosomal dominant, PanelApp Australia) PMID:20116044 PMID:23718193
